Gene set: CHFR
Species: Homo sapiens
Database: Harmonizome dataset Pathway Commons Protein-Protein Interactions
Description: checkpoint with forkhead and ring finger domains, E3 ubiquitin protein ligase. This gene encodes an E3 ubiquitin-protein ligase required for the maintenance of the antephase checkpoint that regulates cell cycle entry into mitosis and, therefore, may play a key role in cell cycle progression and tumorigenesis. The encoded protein has an N-terminal forkhead-associated domain, a central RING-finger domain, and a cysteine-rich C-terminal region. Alternatively spliced transcript variants that encode different protein isoforms have been described. [provided by RefSeq, Mar 2014] (NCBI Entrez Gene Database, 55743)
Link: http://www.ncbi.nlm.nih.gov/gene/55743
Set type: interacting protein
Association: protein-protein associations from low-throughput or high-throughput protein-protein interaction data
Measurement: association by data aggregation

Genes (39):
UBE2N, ITGAE, RELA, WDR47, UBE2D3, LRP1, UBE2I, TRIM9, PARP1, EEF1G, AURKA, UBE2E3, CBLC, SMARCA4, KIF22, TPT1, GABBR1, UBE2W, H2BC21, UBE2D4, HDAC1, PML, UBE2D1, USP7, RNF125,
BRD4, UBC, UBE2D2, UBE2E1, HLTF, SUMO1, SMARCB1, UBE2V1, PLK1, UBE2E2, MAD2L1, RNF7, H2AC20, SMARCD1
